mannan biosynthetic process
Saccharomyces cerevisiae S288C, Gene Ontology annotations

The chemical reactions and pathways resulting in the formation of mannan, the main hemicellulose of soft (coniferous) wood, made up of D-mannose, D-glucose and D-galactose.

Identifier: GO:0046354
Synonyms: mannan anabolism; mannan biosynthesis; mannan formation; mannan synthesis
Parent terms: is a mannan metabolic process; is a cell wall polysaccharide biosynthetic process
Aspect: biological process
Evidence codes: IBA biological aspect of ancestor

Genes annotated directly (2):
- MNN2 (alpha-1,2-mannosyltransferase MNN2): involved in, IBA
- MNN5 (alpha-1,2-mannosyltransferase MNN5): involved in, IBA
